microRNA set: oligosaccharide biosynthetic process (GO:0009312)
Species: Homo sapiens
Database: miEAA, GO Annotations indirect mature

microRNAs (333):
hsa-miR-1-3p, hsa-miR-103a-3p, hsa-miR-107, hsa-miR-10a-3p, hsa-miR-10a-5p, hsa-miR-10b-3p, hsa-miR-10b-5p, hsa-miR-1180-3p, hsa-miR-1184, hsa-miR-1200, hsa-miR-1207-5p, hsa-miR-122-3p, hsa-miR-122-5p, hsa-miR-1225-3p, hsa-miR-1228-3p, hsa-miR-122b-3p, hsa-miR-1233-3p, hsa-miR-1234-3p, hsa-miR-1237-3p, hsa-miR-124-3p, hsa-miR-1245a, hsa-miR-1248, hsa-miR-1251-3p, hsa-miR-1255a, hsa-miR-1255b-5p,
hsa-miR-125a-3p, hsa-miR-125a-5p, hsa-miR-1271-3p, hsa-miR-1273h-5p, hsa-miR-128-3p, hsa-miR-1281, hsa-miR-1285-3p, hsa-miR-1288-5p, hsa-miR-1292-3p, hsa-miR-1297, hsa-miR-1304-3p, hsa-miR-1307-3p, hsa-miR-130a-5p, hsa-miR-132-3p, hsa-miR-136-5p, hsa-miR-141-5p, hsa-miR-143-5p, hsa-miR-148b-3p, hsa-miR-149-3p, hsa-miR-155-5p, hsa-miR-15a-5p, hsa-miR-15b-5p, hsa-miR-16-5p, hsa-miR-1827, hsa-miR-185-5p,
hsa-miR-186-3p, hsa-miR-18a-5p, hsa-miR-1909-3p, hsa-miR-192-5p, hsa-miR-195-5p, hsa-miR-196a-3p, hsa-miR-199a-3p, hsa-miR-19a-3p, hsa-miR-19b-3p, hsa-miR-21-3p, hsa-miR-2115-5p, hsa-miR-2116-5p, hsa-miR-214-3p, hsa-miR-215-5p, hsa-miR-218-5p, hsa-miR-22-5p, hsa-miR-224-3p, hsa-miR-224-5p, hsa-miR-2276-3p, hsa-miR-23a-3p, hsa-miR-23b-3p, hsa-miR-23c, hsa-miR-2467-3p, hsa-miR-2681-5p, hsa-miR-26a-5p,
hsa-miR-26b-5p, hsa-miR-296-5p, hsa-miR-3064-5p, hsa-miR-3074-5p, hsa-miR-30a-5p, hsa-miR-30b-3p, hsa-miR-30b-5p, hsa-miR-30c-1-3p, hsa-miR-30c-2-3p, hsa-miR-30c-5p, hsa-miR-30d-5p, hsa-miR-30e-5p, hsa-miR-3120-5p, hsa-miR-3121-3p, hsa-miR-3122, hsa-miR-3125, hsa-miR-3130-3p, hsa-miR-3143, hsa-miR-3155a, hsa-miR-3155b, hsa-miR-3173-3p, hsa-miR-3176, hsa-miR-3187-5p, hsa-miR-3189-3p, hsa-miR-3189-5p,
hsa-miR-3190-5p, hsa-miR-324-3p, hsa-miR-329-3p, hsa-miR-335-5p, hsa-miR-338-3p, hsa-miR-339-5p, hsa-miR-34a-5p, hsa-miR-3605-5p, hsa-miR-3619-5p, hsa-miR-362-3p, hsa-miR-3620-3p, hsa-miR-3659, hsa-miR-3662, hsa-miR-3672, hsa-miR-3678-3p, hsa-miR-3686, hsa-miR-3688-3p, hsa-miR-3689a-3p, hsa-miR-3689b-3p, hsa-miR-3689c, hsa-miR-376a-3p, hsa-miR-376b-3p, hsa-miR-377-3p, hsa-miR-378a-5p, hsa-miR-383-3p,
hsa-miR-3913-3p, hsa-miR-3913-5p, hsa-miR-3914, hsa-miR-3916, hsa-miR-3922-3p, hsa-miR-3929, hsa-miR-3941, hsa-miR-3977, hsa-miR-4252, hsa-miR-4261, hsa-miR-4267, hsa-miR-4273, hsa-miR-4284, hsa-miR-4306, hsa-miR-4312, hsa-miR-4323, hsa-miR-4324, hsa-miR-4418, hsa-miR-4421, hsa-miR-4465, hsa-miR-4475, hsa-miR-4476, hsa-miR-4478, hsa-miR-4486, hsa-miR-4490,
hsa-miR-450a-1-3p, hsa-miR-4511, hsa-miR-4530, hsa-miR-4533, hsa-miR-4540, hsa-miR-455-3p, hsa-miR-4638-5p, hsa-miR-4641, hsa-miR-4645-5p, hsa-miR-4648, hsa-miR-4649-3p, hsa-miR-4649-5p, hsa-miR-4652-3p, hsa-miR-4654, hsa-miR-4658, hsa-miR-4668-5p, hsa-miR-4673, hsa-miR-4677-5p, hsa-miR-4682, hsa-miR-4683, hsa-miR-4687-3p, hsa-miR-4693-3p, hsa-miR-4712-3p, hsa-miR-4722-5p, hsa-miR-4725-5p,
hsa-miR-4726-3p, hsa-miR-4728-5p, hsa-miR-4743-3p, hsa-miR-4757-5p, hsa-miR-4763-3p, hsa-miR-4768-3p, hsa-miR-4769-5p, hsa-miR-4772-3p, hsa-miR-4777-3p, hsa-miR-4793-3p, hsa-miR-4802-5p, hsa-miR-484, hsa-miR-489-3p, hsa-miR-493-5p, hsa-miR-495-3p, hsa-miR-500a-5p, hsa-miR-502-5p, hsa-miR-504-3p, hsa-miR-504-5p, hsa-miR-508-5p, hsa-miR-5087, hsa-miR-509-3-5p, hsa-miR-509-5p, hsa-miR-5093, hsa-miR-5100,
hsa-miR-514a-5p, hsa-miR-515-5p, hsa-miR-516a-3p, hsa-miR-516b-3p, hsa-miR-5189-5p, hsa-miR-5193, hsa-miR-519a-3p, hsa-miR-519b-3p, hsa-miR-519c-3p, hsa-miR-519e-5p, hsa-miR-526b-5p, hsa-miR-541-3p, hsa-miR-544b, hsa-miR-550a-3-5p, hsa-miR-550a-5p, hsa-miR-550b-2-5p, hsa-miR-5571-5p, hsa-miR-5586-5p, hsa-miR-5681a, hsa-miR-5688, hsa-miR-5692a, hsa-miR-5693, hsa-miR-5696, hsa-miR-5697, hsa-miR-5698,
hsa-miR-5699-3p, hsa-miR-574-5p, hsa-miR-576-3p, hsa-miR-578, hsa-miR-579-3p, hsa-miR-582-3p, hsa-miR-583, hsa-miR-587, hsa-miR-593-3p, hsa-miR-598-3p, hsa-miR-603, hsa-miR-605-5p, hsa-miR-6089, hsa-miR-612, hsa-miR-6134, hsa-miR-615-3p, hsa-miR-6165, hsa-miR-622, hsa-miR-635, hsa-miR-640, hsa-miR-644a, hsa-miR-6499-3p, hsa-miR-6504-5p, hsa-miR-6512-3p, hsa-miR-6513-5p,
hsa-miR-654-5p, hsa-miR-661, hsa-miR-664b-3p, hsa-miR-665, hsa-miR-6720-5p, hsa-miR-6721-5p, hsa-miR-6722-3p, hsa-miR-6724-5p, hsa-miR-6729-5p, hsa-miR-6735-3p, hsa-miR-6739-3p, hsa-miR-6741-3p, hsa-miR-6744-3p, hsa-miR-6746-5p, hsa-miR-6758-3p, hsa-miR-6771-5p, hsa-miR-6773-5p, hsa-miR-6774-5p, hsa-miR-6779-5p, hsa-miR-6780a-5p, hsa-miR-6783-5p, hsa-miR-6785-5p, hsa-miR-6788-5p, hsa-miR-6789-3p, hsa-miR-6790-5p,
hsa-miR-6791-3p, hsa-miR-6799-5p, hsa-miR-6808-5p, hsa-miR-6818-3p, hsa-miR-6825-5p, hsa-miR-6829-3p, hsa-miR-6832-3p, hsa-miR-6847-5p, hsa-miR-6849-3p, hsa-miR-6850-3p, hsa-miR-6859-5p, hsa-miR-6860, hsa-miR-6864-3p, hsa-miR-6868-3p, hsa-miR-6871-5p, hsa-miR-6876-5p, hsa-miR-6878-3p, hsa-miR-6883-5p, hsa-miR-6885-3p, hsa-miR-6888-3p, hsa-miR-6888-5p, hsa-miR-6889-3p, hsa-miR-6890-3p, hsa-miR-6891-5p, hsa-miR-6893-5p,
hsa-miR-6894-5p, hsa-miR-6895-3p, hsa-miR-7-1-3p, hsa-miR-7-2-3p, hsa-miR-7-5p, hsa-miR-7106-5p, hsa-miR-7107-5p, hsa-miR-7152-5p, hsa-miR-7154-3p, hsa-miR-7156-5p, hsa-miR-7160-5p, hsa-miR-7162-5p, hsa-miR-760, hsa-miR-761, hsa-miR-765, hsa-miR-766-3p, hsa-miR-766-5p, hsa-miR-767-5p, hsa-miR-7703, hsa-miR-7845-5p, hsa-miR-7974, hsa-miR-7977, hsa-miR-8064, hsa-miR-8068, hsa-miR-8069,
hsa-miR-8079, hsa-miR-8485, hsa-miR-873-5p, hsa-miR-887-5p, hsa-miR-891a-3p, hsa-miR-892c-5p, hsa-miR-939-3p, hsa-miR-940
